Organism: Homo sapiens
Source: KEA3, PhosD.All library
Content: substrates predicted by PhosD

Predicted substrates (67):
- CCNA1 (cyclin A1)
- CCNA2 (cyclin A2)
- CCNC (cyclin C)
- CCNE1 (cyclin E1)
- CCNH (cyclin H)
- CCNT1 (cyclin T1)
- CDC6 (cell division cycle 6)
- CENPA (centromere protein A)
- CHEK2 (checkpoint kinase 2)
- COPS2 (COP9 signalosome subunit 2)
- CUL1 (cullin 1)
- CUL4A (cullin 4A)
- DVL1 (dishevelled segment polarity protein 1)
- E2F1 (E2F transcription factor 1)
- E2F2 (E2F transcription factor 2)
- E2F4 (E2F transcription factor 4)
- E2F5 (E2F transcription factor 5)
- ETS1 (ETS proto-oncogene 1, transcription factor)
- FLI1 (Fli-1 proto-oncogene, ETS transcription factor)
- FOXG1 (forkhead box G1)
- FOXH1 (forkhead box H1)
- FOXL2 (forkhead box L2)
- FOXO1 (forkhead box O1)
- FOXO3 (forkhead box O3)
- FOXO4 (forkhead box O4)
- GTF2E2 (general transcription factor IIE subunit 2)
- GTF2F1 (general transcription factor IIF subunit 1)
- H1-1 (H1.1 linker histone, cluster member)
- H2AC20 (H2A clustered histone 20)
- H2AC4 (H2A clustered histone 4)
- H2AX (H2A.X variant histone)
- H2AZ1 (H2A.Z variant histone 1)
- H2BC26 (H2B clustered histone 26)
- H2BC3 (H2B clustered histone 3)
- H3C1 (H3 clustered histone 1)
- H3C13 (H3 clustered histone 13)
- H4C16 (H4 histone 16)
- IRF1 (interferon regulatory factor 1)
- IRF7 (interferon regulatory factor 7)
- KDM1A (lysine demethylase 1A)
- MACROH2A1 (macroH2A.1 histone)
- NBN (nibrin)
- NFIC (nuclear factor I C)
- NFYC (nuclear transcription factor Y subunit gamma)
- PA2G4 (proliferation-associated 2G4)
- PAX6 (paired box 6)
- PAX8 (paired box 8)
- PSMD11 (proteasome 26S subunit, non-ATPase 11)
- RADIL (Rap associating with DIL domain)
- RB1 (RB transcriptional corepressor 1)
- RBL1 (RB transcriptional corepressor like 1)
- RBL2 (RB transcriptional corepressor like 2)
- RFX1 (regulatory factor X1)
- RIOK2 (RIO kinase 2)
- RPA2 (replication protein A2)
- SMAD1 (SMAD family member 1)
- SMAD2 (SMAD family member 2)
- SMAD3 (SMAD family member 3)
- SMAD4 (SMAD family member 4)
- SMAD5 (SMAD family member 5)
- SMAD6 (SMAD family member 6)
- SMARCC1 (SWI/SNF related BAF chromatin remodeling complex subunit C1)
- SMARCC2 (SWI/SNF related BAF chromatin remodeling complex subunit C2)
- SNIP1 (Smad nuclear interacting protein 1)
- SPIB (Spi-B transcription factor)
- TFDP1 (transcription factor Dp-1)
- TFDP2 (transcription factor Dp-2)

Kinase: CDK8 (cyclin dependent kinase 8)
